Organism: Sus scrofa
Source: Gene Ontology annotations
Aspect: biological process
Evidence codes: IEA electronic annotation

Genes annotated directly (3):
- SLC22A1 (solute carrier family 22 member 1): involved in, IEA
- SLC22A2 (solute carrier family 22 member 2): involved in, IEA
- SLC22A16 (solute carrier family 22 member 16): involved in, IEA

GO term: spermidine transmembrane transport
The process in which spermidine is transported across a membrane.
Identifier: GO:1903711
Parent terms: is a spermidine transport; is a polyamine transmembrane transport
